larval retinal basal glial cell
Drosophila melanogaster, Alliance of Genome Resources curated wild-type expression

Glial cell of the basal layer of the eye disc that migrates from the optic stalk during larval development (Choi and Benzer, 1994; Chang et al., 2018). This migration follows photoreceptor cell differentiation (Hummel et al., 2002).

Identifier: FBbt:00049610
Synonyms: RBG
Parent terms: is a larval PNS glial cell
Child terms with annotated genes: embryonic/larval wrapping glial cell of the eye disc (8); embryonic/larval carpet glial cell (4)

Genes expressed here (1):
- CG31676 (uncharacterized protein): (third instar larval stage, transcript expression) PMID:17553483

Further genes annotated to more specific terms (12):
- Pura (Puratrophin-1-like)
- htl (heartless)
- ptc (patched)
- spin (spinster)
- sty (sprouty)
- rau (rau)
- bdl (borderless)
- moody (moody)
- Ntan1 (N-terminal amidohydrolase 1)
- path (pathetic)
- stj (straightjacket)
- Gli (Gliotactin)
